# adenylate cyclase-modulating G protein-coupled receptor signaling pathway (GO:0007188)

Organism: Mus musculus
Source: miEAA, GO Annotations indirect mature

microRNAs (69):
- mmu-let-7b-5p
- mmu-miR-1187
- mmu-miR-1192
- mmu-miR-129-1-3p
- mmu-miR-129-2-3p
- mmu-miR-129-5p
- mmu-miR-133a-3p
- mmu-miR-134-5p
- mmu-miR-149-5p
- mmu-miR-15a-5p
- mmu-miR-17-5p
- mmu-miR-181a-5p
- mmu-miR-1896
- mmu-miR-190a-5p
- mmu-miR-1971
- mmu-miR-1981-5p
- mmu-miR-19b-3p
- mmu-miR-24-3p
- mmu-miR-26a-5p
- mmu-miR-296-3p
- mmu-miR-297a-5p
- mmu-miR-301b-3p
- mmu-miR-3087-3p
- mmu-miR-3097-3p
- mmu-miR-30e-5p
- mmu-miR-3110-5p
- mmu-miR-324-3p
- mmu-miR-329-3p
- mmu-miR-335-3p
- mmu-miR-3470b
- mmu-miR-3471
- mmu-miR-3572-3p
- mmu-miR-362-3p
- mmu-miR-374c-5p
- mmu-miR-425-5p
- mmu-miR-451a
- mmu-miR-466a-5p
- mmu-miR-466b-5p
- mmu-miR-466c-5p
- mmu-miR-466d-5p
- mmu-miR-466e-5p
- mmu-miR-466f
- mmu-miR-466f-3p
- mmu-miR-466i-3p
- mmu-miR-466i-5p
- mmu-miR-466k
- mmu-miR-466l-5p
- mmu-miR-466m-3p
- mmu-miR-466o-3p
- mmu-miR-466o-5p
- mmu-miR-466p-5p
- mmu-miR-467f
- mmu-miR-495-3p
- mmu-miR-503-5p
- mmu-miR-5101
- mmu-miR-5125
- mmu-miR-541-5p
- mmu-miR-669b-5p
- mmu-miR-669c-5p
- mmu-miR-669f-3p
- mmu-miR-669g
- mmu-miR-669o-5p
- mmu-miR-706
- mmu-miR-717
- mmu-miR-742-3p
- mmu-miR-743a-3p
- mmu-miR-743b-3p
- mmu-miR-7b-5p
- mmu-miR-9-5p
